Organism: Candida albicans SC5314
Source: Candida Genome Database phenotype annotations

Genes whose perturbation gives this phenotype (1):
- DUN1 (serine/threonine protein kinase): null, homozygous diploid, classical genetics, moderate decrease in cells failing to arrest after genotoxic damage PMID:38921373

Phenotype: mitotic cell cycle: abnormal
A cycle of DNA replication and cell division via mitosis.
